microRNA set: SUN3
Species: Homo sapiens
Database: miEAA, NPInter mature

microRNAs (2):
- hsa-miR-377-3p
- hsa-miR-369-3p
